Gene set: MP_ABNORMAL_POPLITEAL_LYMPH_NODE_MORPHOLOGY
Species: Mus musculus
Database: MSigDB 2026.2.Mm, Mammalian Phenotype Ontology
Description: any structural anomaly of the lymph nodes which drain the legs
Exact source: MP:0002352

Members (11):
Ciita, Ctnnb1, Gt(ROSA)26Sor, Hr, Il7, Lta, Ltb, Map3k14, Sell, Tnf, Tox
